GO term: ATP transmembrane transporter activity
Species: Danio rerio
Database: Gene Ontology annotations
Description: Enables the transfer of ATP, adenosine triphosphate, from one side of a membrane to the other.
Identifier: GO:0005347
Parent terms: is a adenine nucleotide transmembrane transporter activity; is a purine ribonucleotide transmembrane transporter activity
Child terms with annotated genes: ATP:ADP antiporter activity (3); ATP:phosphate antiporter activity (4)
Aspect: molecular function
Evidence codes: IBA biological aspect of ancestor; ISS sequence or structural similarity

Genes annotated directly (3):
- slc25a17 (solute carrier family 25 member 17): enables, IBA
- slc25a17l (solute carrier family 25 member 17-like): enables, IBA
- slc25a42 (solute carrier family 25 member 42): enables, ISS

Further genes annotated to more specific terms (5):
slc25a25b slc25a24 si:dkey-251i10.1 slc25a25a slc25a23b
